microRNA set: GO0051208 sequestering of calcium ion
Species: Homo sapiens
Database: miEAA, miRWalk GO mature

microRNAs (24):
hsa-miR-15a-5p, hsa-miR-124-3p, hsa-miR-484, hsa-miR-222-3p, hsa-miR-1-3p, hsa-miR-26a-5p, hsa-miR-423-3p, hsa-miR-223-3p, hsa-miR-148a-3p, hsa-miR-16-5p, hsa-miR-320a-3p, hsa-miR-27b-3p, hsa-miR-122-5p, hsa-miR-98-5p, hsa-miR-27a-3p, hsa-miR-615-3p, hsa-miR-128-3p, hsa-miR-26b-5p, hsa-miR-92a-3p, hsa-miR-616-5p, hsa-miR-130b-3p, hsa-miR-335-5p, hsa-miR-149-5p, hsa-miR-192-5p
